Organism: Rattus norvegicus
Source: Rat Genome Database disease ontology annotations
Evidence codes: IMP mutant phenotype; ISO sequence orthology

Genes annotated directly (2):
- Ercc6 (ERCC excision repair 6, chromatin remodeling factor): IMP PMID:31644904; ISO from OMIM; ISO from ClinVar PMID:10196384
- Ercc6<em1Cgen>: IMP PMID:31644904

Disease: Cockayne syndrome B
A Cockayne syndrome that is characterized by severe physical and mental retardation, microcephaly, progressive neurologic and retinal degeneration, skeletal abnormalities, gait defects, and sun sensitivity with no increased frequency of cancer, and that has material basis in homozygous or compound heterozygous mutation in the gene encoding the group 6 excision repair cross-complementing protein on chromosome 10q11.
Identifier: DOID:0080908
Synonyms: Cockayne syndrome 2; COCKAYNE SYNDROME TYPE 2; Cockayne syndrome type B; Cockayne syndrome type II; CSB; group B Cockayne syndrome
Parent terms: is a Cockayne syndrome
